Phenotype: axon terminus
Species: Drosophila melanogaster
Database: FlyBase phenotype annotations (phenotypic class, or the anatomical structure affected)

Genes whose perturbation gives this phenotype (13):
- CadN (Cadherin-N): CadN<M19> (larval stage, somatic clone) PMID:31175213
- for (foraging): for<s2> (larval stage) PMID:10493773; for<s> (larval stage) PMID:10493773; for<lsR92> (larval stage) PMID:10493773
- Liprin-alpha (Liprin-alpha): Liprin-α<oos> (adult stage) PMID:34003117
- loaf (lost and found): loaf<Δ20> (adult stage, somatic clone) PMID:34003117; loaf<MI00316-GFSTF.1> (adult stage, somatic clone) PMID:34003117; loaf<Δ33> (adult stage, somatic clone) PMID:34003117
- Mad (Mothers against dpp): Mad<1-2> (larval stage, somatic clone) PMID:39137988
- Orc3 (Origin recognition complex subunit 3): Orc3<lE49> PMID:10402193; Orc3<lE344> PMID:10402193
- put (punt): put<10460> (larval stage, somatic clone) PMID:39137988
- scb (scab): scb<Vol-3> (increased number) PMID:10995831; scb<Vol-4> (increased number) PMID:10995831
- sev (sevenless): sev<14> (pupal stage) PMID:31175213
- stnA (stoned A): stnA<14> PMID:10407025; stnA<15> PMID:10407025; stnA<3> PMID:10407025; 1 more
- stnB (stoned B): stnB<15> PMID:10407025; stnB<12> PMID:10407025; stnB<3> PMID:10407025; 1 more
- sxc (super sex combs): sxc<R313P> (larval stage) PMID:35500025; sxc<L283F> (larval stage) PMID:35500025
- wit (wishful thinking): wit<A12> (larval stage, somatic clone) PMID:39137988
